MP:0002462 abnormal granulocyte physiology
Mus musculus, Enrichr library MGI Mammalian Phenotype 2017

Set type: genes associated with a phenotype

Genes (9):
Dok2, Stat6, Fut7, Il23a, Mir223, Rigi, Ltb4r1, Ffar2, Il12b
